Bundibugyo ebolavirus nucleoprotein (gene: NP)
Homo sapiens, Enrichr library Virus-Host PPI P-HIPSTer 2020

Set type: human proteins that interact, or are predicted to interact, with a virus or viral protein
Resource: http://phipster.org/

Genes (23):
YWHAG, CSNK2A1, STAT3, HSPA4, BAG3, CDK2, CTNNB1, YWHAH, CLTC, MSN, GSK3B, VARS1, YWHAQ, YWHAB, GRB2, RAD23B, ATM, SFN, STAT1, ARHGEF4, YWHAE, YWHAZ, SRC
